Organism: Mus musculus
Source: Alliance of Genome Resources curated wild-type expression
Aspect: anatomical structure

Genes expressed here (31):
- Bcl11b (B cell leukemia/lymphoma 11B): (TS26, immunohistochemistry) PMID:25511173
- Bmp4 (bone morphogenetic protein 4): (TS25, RNA in situ) PMID:10467942
- Col1a1 (collagen, type I, alpha 1): (TS28, immunohistochemistry) PMID:24419316; (TS24, immunohistochemistry) PMID:24419316; 1 more
- Col1a2 (collagen, type I, alpha 2): (TS28, immunohistochemistry) PMID:24419316; (TS24, immunohistochemistry) PMID:24419316; 1 more
- Cyp26b1 (cytochrome P450, family 26, subfamily b, polypeptide 1): (TS27, RNA in situ) PMID:22019272
- Fgf1 (fibroblast growth factor 1): (TS25, RT-PCR) PMID:11900978
- Fgf10 (fibroblast growth factor 10): (TS25, RT-PCR) PMID:11900978
- Fgf11 (fibroblast growth factor 11): (TS25, RT-PCR) PMID:11900978
- Fgf12 (fibroblast growth factor 12): (TS25, RT-PCR) PMID:11900978; (TS25, RNA in situ) PMID:11900978
- Fgf13 (fibroblast growth factor 13): (TS25, RT-PCR) PMID:11900978
- Fgf14 (fibroblast growth factor 14): (TS25, RT-PCR) PMID:11900978
- Fgf15 (fibroblast growth factor 15): (TS25, RNA in situ) PMID:11900978; (TS25, RT-PCR) PMID:11900978
- Fgf16 (fibroblast growth factor 16): (TS25, RT-PCR) PMID:11900978
- Fgf17 (fibroblast growth factor 17): (TS25, RT-PCR) PMID:11900978
- Fgf18 (fibroblast growth factor 18): (TS25, RNA in situ) PMID:11900978; (TS25, RT-PCR) PMID:11900978
- Fgf2 (fibroblast growth factor 2): (TS25, RT-PCR) PMID:11900978
- Fgf20 (fibroblast growth factor 20): (TS25, RT-PCR) PMID:11900978; (TS25, RNA in situ) PMID:11900978
- Fgf21 (fibroblast growth factor 21): (TS25, RT-PCR) PMID:11900978
- Fgf23 (fibroblast growth factor 23): (TS25, RT-PCR) PMID:11900978
- Fgf5 (fibroblast growth factor 5): (TS25, RT-PCR) PMID:11900978
- Fgf6 (fibroblast growth factor 6): (TS25, RT-PCR) PMID:11900978
- Fgf7 (fibroblast growth factor 7): (TS25, RT-PCR) PMID:11900978
- Fgf8 (fibroblast growth factor 8): (TS25, RT-PCR) PMID:11900978
- Fgf9 (fibroblast growth factor 9): (TS25, RT-PCR) PMID:11900978
- Fgfr1 (fibroblast growth factor receptor 1): (TS24, RNA in situ) PMID:10572038
- Fgfr2 (fibroblast growth factor receptor 2): (TS25, RNA in situ) PMID:18773495; (TS25, RNA in situ) PMID:11274405; 1 more
- Fgfr3 (fibroblast growth factor receptor 3): (TS27, immunohistochemistry) PMID:24419316; (TS28, immunohistochemistry) PMID:24419316; 1 more
- Ibsp (integrin binding sialoprotein): (TS25, RNA in situ) PMID:10467942
- Msx2 (msh homeobox 2): (TS25, RNA in situ) PMID:10467942
- Tcf12 (transcription factor 12): (TS28, RNA in situ) PMID:34878091
- Twist1 (twist basic helix-loop-helix transcription factor 1): (TS25, RNA in situ) PMID:10704861; (TS26, RNA in situ) PMID:10704861

Structure: coronal suture
Identifier: EMAPA:19225
Parent terms: is a cranial suture
